# ZNF775 (zinc finger protein 775)

Organism: Homo sapiens
Source: ChEA3 tissue library, urinary
Content: genes co-expressed with the factor in samples of this tissue

Co-expressed genes (300):
OTUD5, TAB1, ZNF579, IRF2BP1, ZNF777, REPIN1, CCDC22, POLRMT, FAM43B, ZNF787, FBRSL1, NYAP1, MAPK7, APBB1, PANK4, MED16, CNNM3, TUT1, FAM171A2, NELFB, NFKBIL1, NRTN, ASPNAT, ZNF503, FKBP8,
CCDC102A, UBE2M, CDC34, SUGP1, PCIF1, NT5M, ZNF653, FXR2, MLST8, ADRA2C, XAB2, POLDIP3, TAF6L, ZNF865, KAT5, ZNF212, MEN1, PPP1R3F, RBM10, MPP2, HSPBP1, SOX12, SYT3, PIAS4, NME4,
MAP2K2, ZBTB17, HDHD5, PEX14, SART1, CCHCR1, LONP1, HTRA2, RNF187, ZNF784, ADAT3, CTB-50L17.10, MEPCE, ENKD1, SGTA, CCDC124, BAP1, PTDSS2, MAF1, ZNF768, ESS2, FUZ, DCAF15, SPINDOC, DVL2,
CERS1, CCAR2, NAT14, ABHD17A, SIRT6, BAG6, MIF, PCSK4, EVI5L, RPL8, PELP1, TOR2A, SMARCB1, IP6K1, TMUB1, UBE2J2, ZNF282, STK32C, THAP11, TBL3, KLHDC3, DDX54, ZBTB22, MLF2, AAAS,
RPS2P46, SCAF1, DIRAS1, TMEM121, PPP4C, U2AF2, FZD8, KLC2, CCDC106, ARF5, TBKBP1, CSNK1G2, KCTD17, H1-10, NRGN, ZNF580, TCF3, HCN2, ZFPM1, ZNF467, ISYNA1, NAA80, MLLT1, TUFM, BRAT1,
PRCC, SF3B2, FBRS, INTS5, TMEM161A, POLR2E, CUEDC2, ZBTB48, NLRX1, MUL1, POMGNT2, RNF220, SDR39U1, BTBD2, MED24, AXIN1, SYDE1, FGD1, INO80E, MBD3, JPH3, CSK, COASY, SLC4A2, PRR14,
FASTK, RING1, CCDC61, FBXL19, CIB2, PHF21B, ZBTB12, RXRB, TFPT, TCEA2, DVL1, ZNF358, EIF3G, TARBP2, HSF1, B3GAT3, TAF6, TELO2, PAK4, UTF1, LLGL1, CALM3, ASB12, MXD4, BRSK2,
CTU1, NALF2, B9D1, ERAL1, DEAF1, ALKBH5, OPRL1, ARAF, SCYL1, FZD9, MED25, DYNC2I2, SAMD1, NOC4L, ARHGDIA, VPS37D, ATG4D, EMD, ABHD8, MAP2K7, GNL1, DAXX, MTCH1, TSC22D4, ARHGAP39,
MRPL2, COPE, GMEB2, CNOT3, TMEM201, MCRIP1, ERCC2, USP5, WDR18, ECSIT, WSCD1, TRIM28, CARM1, BORCS8-MEF2B, TRIR, PKN1, MAD2L2, HDAC5, LRRC47, RBM42, ADPRS, RNF208, SENP3, TIMM44, HMG20B,
AGBL5, SETD1A, CIC, KPTN, TMED1, TUBGCP2, HTR6, RAVER1, FIZ1, RTN2, RHOT2, ZDHHC8, MVB12A, DOHH, RP11-452G18.2, DCTN1, PIH1D1, REXO1, ZNF837, CDK11B, CYC1, GPS1, PITX3, KRABD3, PHF13,
FBLL1, ZNF696, KIF17, MAP3K10, MAP1S, SYNGR1, MCRS1, DGCR6L, SSNA1, DYRK1B, DDX41, UPF1, ZCCHC3, ZNF48, PTMS, USP11, ENO1, ZNF821, RFX1, GPR137, B4GAT1, GRK6, SHARPIN, UBL7, FEV,
NCDN, PIK3R2, DHRS13, CPLANE2, WIZ, CKB, HMX1, PTF1A, STRN4, INTS15, ECI1, DHX30, PDXP, RNF167, EGLN2, KHSRP, SNAP47, FZR1, VEGFB, AIP, PREB, CASKIN1, HIRA, USP19, USF2
